TBRG4
Homo sapiens, Enrichr library BioPlex 2017

Set type: proteins that physically interact with the named protein or belong to its complex
Resource: http://bioplex.hms.harvard.edu/

Genes (19):
BSG, CD70, CD79B, CD83, FAM234B, FRRS1L, IGSF8, LAMP3, LYPD3, MAS1, MRPL12, PACC1, PGAP3, PNPT1, PRRT2, RAP1A, SLC39A9, TMEM43, VIPR2
